# hereditary spastic paraplegia 79A

Organism: Xenopus laevis
Source: Alliance of Genome Resources disease annotations
Evidence codes: IEA electronic annotation

A hereditary spastic paraplegia characterized by slowly progressive cerebellar or sensory ataxia and spasticity of the lower limbs that has material basis in heterozygous mutation in the UCHL1 gene on chromosome 4p13.

Associated genes (2):
- uchl1.S (ubiquitin C-terminal hydrolase L1 S homeolog): implicated via orthology, IEA based on UCHL1 (Hsa)
- uchl1.L (ubiquitin C-terminal hydrolase L1 L homeolog): implicated via orthology, IEA based on UCHL1 (Hsa)

Identifier: DOID:0070455
Synonyms: autosomal dominant spastic paraplegia 79A; autosomal dominant spastic paraplegia 79A, with ataxia; SPG79A
Parent terms: is a autosomal dominant disease; is a hereditary spastic paraplegia
